Organism: Caenorhabditis elegans
Source: Gene Ontology annotations
Aspect: biological process
Evidence codes: IBA biological aspect of ancestor; IMP mutant phenotype

Genes annotated directly (5):
- add-1 (Adducin-related protein 1;Class II aldolase/adducin N-terminal domain-containing protein): involved in, IMP PMID:22307086
- nra-1 (Nicotinic receptor-associated protein 1): involved in, IMP PMID:15990870
- dlg-1 (Disks large homolog 1): involved in, IBA
- unc-50 (Protein unc-50): involved in, IMP (has input lev-1; occurs in body wall muscle cell; has input unc-29; occurs in body wall muscle cell) PMID:17853888
- lin-10 (Protein lin-10): involved in, IMP (has input glr-1) PMID:22252129

Further genes annotated to more specific terms (3):
- osm-3 (Osmotic avoidance abnormal protein 3)
- stg-1 (STarGazin (mammalian calcium channel) homolog)
- unc-116 (Kinesin heavy chain)

GO term: receptor localization to synapse
Any process in which a receptor is transported to, and/or maintained at the synapse, the junction between a nerve fiber of one neuron and another neuron or muscle fiber or glial cell.
Identifier: GO:0097120
Synonyms: receptor localisation to synapse
Parent terms: is a localization
Child terms with annotated genes: postsynaptic neurotransmitter receptor diffusion trapping (1); anterograde dendritic transport of neurotransmitter receptor complex (2)
